ATP-NAD kinase-like domain
Homo sapiens, Harmonizome dataset InterPro Predicted Protein Domain Annotations

Link: https://www.ebi.ac.uk/interpro/entry/IPR016064
Set type: protein domain
Association: protein-protein domain associations by sequence similarity to domain signatures
Measurement: association by computational motif search

Genes (17):
- CERKL (CERK like autophagy regulator)
- DGKI (diacylglycerol kinase iota)
- DGKH (diacylglycerol kinase eta)
- SPHK1 (sphingosine kinase 1)
- AGK (acylglycerol kinase)
- NADK2 (NAD kinase 2, mitochondrial)
- SPHK2 (sphingosine kinase 2)
- DGKA (diacylglycerol kinase alpha)
- DGKQ (diacylglycerol kinase theta)
- DGKE (diacylglycerol kinase epsilon)
- DGKD (diacylglycerol kinase delta)
- NADK (NAD kinase)
- DGKK (diacylglycerol kinase kappa)
- DGKG (diacylglycerol kinase gamma)
- DGKZ (diacylglycerol kinase zeta)
- CERK (ceramide kinase)
- DGKB (diacylglycerol kinase beta)
